GO term: U2 snRNA binding
Species: Canis lupus familiaris
Database: Gene Ontology annotations
Description: Binding to a U2 small nuclear RNA (U2 snRNA).
Identifier: GO:0030620
Parent terms: is a snRNA binding
Aspect: molecular function
Evidence codes: IBA biological aspect of ancestor; IEA electronic annotation

Genes annotated directly (8):
- A0A8I3PWT6: enables, IBA
- A0A8I3Q1Q0: enables, IEA; IBA
- COIL (coilin): enables, IBA; IEA
- ISG20 (interferon stimulated exonuclease gene 20): enables, IEA
- LSM2 (LSM2 homolog, U6 small nuclear RNA and mRNA degradation associated): enables, IBA
- PRPF8 (pre-mRNA processing factor 8): enables, IEA
- SF3B3 (splicing factor 3b subunit 3): enables, IBA
- SNRPA1 (small nuclear ribonucleoprotein polypeptide A'): enables, IEA; IBA
